GO term: actin crosslink formation
Species: Nakaseomyces glabratus CBS 138
Database: Gene Ontology annotations
Description: The process in which two or more actin filaments are connected together by proteins that act as crosslinks between the filaments. The crosslinked filaments may be on the same or differing axes.
Identifier: GO:0051764
Synonyms: actin crosslinking; formation of actin crosslink
Parent terms: is a actin filament organization
Aspect: biological process
Evidence codes: IEA electronic annotation

Genes annotated directly (1):
- CAGL0J07172g: acts upstream of or within, IEA
